Organism: Homo sapiens
Source: Harmonizome dataset HuGE Navigator Gene-Phenotype Associations
Set type: phenotype
Association: gene-phenotype associations by automated GWAS curation
Measurement: genetic association by text-mining

Genes (1):
- TNF (tumor necrosis factor)

Gene set: Hantavirus Pulmonary Syndrome
A viral infectious disease that results_in infection located_in lung, has_material_basis_in Sin Nombre virus, transmitted_by deer mouse (Myodes glareolus), has_material_basis_in Black Creek Canal virus, transmitted_by cotton rat (Sigmodon hispidus), has_material_basis_in Bayou virus, transmitted_by marsh rice rat (Oryzomys palustris), has_material_basis_in Laguna Negra virus, transmitted_by small vesper mouse (Calomys laucha), or has_material_basis_in Andes virus, transmitted_by rice rat (Oligoryzomys longicaudatus). The infection has_symptom fever, has_symptom muscle pain, has_symptom headache, has_symptom cough, has_symptom vomiting, has_symptom chills which rapidly progress to bilateral interstitial pulmonary infiltrates occurrence, pulmonary edema and hypoxia often resulting in death from shock or cardiac complications. (Human Disease Ontology, DOID_14472)
